PMC8226033-Table 8.XLSX-BP-Down-Unnamed 6
Homo sapiens, Enrichr library Rummagene signatures

Study: PMC8226033
Set type: gene sets mined from supplementary tables of open-access papers
Resource: https://rummagene.com/

Labelled down (241):
FABP5P3, AKR1C3, LONP2, ACER2, ABHD6, DAGLA, DECR1, LDAH, ABCD3, ACADVL, HSD17B4, PLA2G7, SIRT2, ABHD4, LPIN2, PLCD3, GBA1, SMPDL3B, HINT2, PLCE1, ENPP6, ETFDH, GBA2, SRD5A1, SMPD1,
TYSND1, PRDX6, ACER3, ECHS1, CPT1B, ACADS, HADHB, PNPLA3, PLD2, PAFAH2, SMPD2, IDH1, ABHD3, ASAH2, PLA2G12A, GALC, SCP2, MECR, ACBD5, PLD4, ACAD10, PPT1, PNPLA6, PLA2G4E, FUCA1,
EHHADH, AMACR, CDK4, TBL1XR1, ABHD2, DAGLB, PLA2G15, PLD3, NEU4, PLBD2, MCEE, SLC25A17, ABHD12, PLCD1, ACAA2, ACAA1, FABP5, PLCB2, PLCXD2, PLA2G5, AKR1C2, CYP27B1, AKR1C4, ACOT8, BSCL2,
NCEH1, SMPD4, ABHD16A, PRKAA1, SCARF1, IAH1, BDH2, PLCB3, FAAH, CRAT, ADRA2A, HIBCH, PLCH1, ETFA, PLA2G4A, PLB1, RARRES2, PNPLA8, SRD5A3, PLA2G3, SLC27A4, HSD17B11, ETFB, ALDH3A2, THRA,
NEU3, RAB7A, ACAT1, GM2A, PLIN5, CPT1C, FMC1, PHYH, SNX17, PAFAH1B3, ENPP2, ECHDC2, ABCD2, PPARD, FABP7, MCAT, LIPG, LIPC, PNPLA7, CPT2, CES5A, TRERF1, PLD1, PLCB1, DECR2,
DDHD1, IRS1, CRTC3, GDE1, PLCG1, NEU1, LPIN1, PAFAH1B2, HADH, MTOR, PLD6, SGPL1, PDXDC2P, ACOX3, CPT1A, SPP1, IVD, PLA2G6, NAPEPLD, PCK2, ECHDC1, LGALS12, MMAA, HACL1, ACADL,
LPIN3, PDE3B, PDXDC1, PECR, FGF23, CYP27A1, NEU2, CPS1, FABP3, ACACB, AKT2, CROT, PEX2, PPARA, PLCG2, PAFAH1B1, PLCXD3, PNPLA1, LRP1, ABCD1, HSD3B7, CYP39A1, CNR1, ECH1, ECI2,
ADORA1, SESN2, AIG1, PNLIP, BCO2, PNPLA2, NUDT19, ASPG, CYP1B1, CYP46A1, CIDEA, LDLR, LIPA, AKT1, PRKCD, ACADM, IRS2, ETFBKMT, PLA2G4B, ACOX1, LIPH, PEX7, GDPD1, HADHA, FMC1-LUC7L2,
GPCPD1, JMJD7-PLA2G4B, TWIST1, GPLD1, GLA, MGLL, YWHAH, MT3, ABHD5, PCCA, AKR1C1, ECI1, SPHK1, PLCD4, PEX13, SLC27A2, PLA1A, ACAT2, HEXB, LIPE, NAGA, CYP4F3, DDHD2, AUH, GDPD3,
ABHD1, PIK3CG, SMPD3, PCCB, SCARB1, APOE, PRKCE, PSAP, INPP5F, ACAD11, MLYCD, LPL, PLCB4, GCDH, ASAH1, PLCH2
